Relations of Homo sapiens ZNF827 in curated interaction databases, through Pathway Commons

ZNF827 interacts with ATP6V1E1 (BioGRID) [PMID 22939629]; BRCA1 (IntAct/BioGRID) [PMID 25150861, 29656893]; CHD3 (IntAct/DIP/BioGRID) [PMID 25150861]; CHD4 (IntAct/DIP/BioGRID) [PMID 25150861]; CHERP (BioGRID) [PMID 22939629]; GATAD2A (IntAct/DIP/BioGRID) [PMID 25150861]; GATAD2B (IntAct/DIP/BioGRID) [PMID 25150861]; HDAC1 (IntAct/DIP/BioGRID) [PMID 23752268, 25150861]; HDAC2 (IntAct/DIP/BioGRID) [PMID 25150861]; HNRNPK (IntAct) [PMID 33174841]; HNRNPL (IntAct/BioGRID) [PMID 28611215, 33174841]; MCPH1 (BioGRID) [PMID 25150861]; MESD (IntAct/BioGRID) [PMID 32296183]; MTA1 (IntAct/DIP/BioGRID) [PMID 25150861]; MTA2 (IntAct/DIP/BioGRID) [PMID 25150861]; MTA3 (IntAct/DIP/BioGRID) [PMID 25150861]; PPP1CA (IntAct/BioGRID) [PMID 22321011]; RBBP4 (IntAct/DIP/BioGRID) [PMID 25150861, 30045876, 37689310]; RBBP7 (IntAct/DIP/BioGRID) [PMID 25150861]; RCOR1 (BioGRID) [PMID 33961781]; SP100 (BioGRID) [PMID 31753913]; TOP3B (BioGRID) [PMID 35748872]; TP53BP1 (IntAct/BioGRID) [PMID 29656893]; UBE2E1 (BioGRID) [PMID 22939629]; UNC80 (BioGRID) [PMID 22939629].
ZNF827 interacts with VHL (BioGRID) [PMID 35205757]; VIRMA (BioGRID) [PMID 29507755]; VPS45 (BioGRID) [PMID 22939629].